Zbtb17 (zinc finger and BTB domain containing 17) (part 2 of 3)
Mus musculus, TFLink, small- and large-scale evidence

Targets, continued:
Ube2b Btn1a1 Gm21992 Cdk5rap3 Cfap45 Tfr2 Glce Fbxl14 Snx29 Zbed6 Atg3 Ggta1 Knop1 Ufsp2 Trmt10c Srbd1 Mta2 Ndufs4 Rpn2 Picalm Zfp1008 Tmod2 Nr1h3 Cutc Trim8
Mettl26 Nsf Wbp1l Slc30a4 Pigyl Wasf1 Pgghg Egr2 Prr13 Pank2 Fau Tbx2 Depdc5 Ptgir Hectd2 Antxr2 Map3k4 Ghitm Pcdhac1 Grip1 Thap12 Moxd1 Map1s Endov Rnaseh2a
Nfat5 Mkks H2bc21 Sec24a Eaf1 Gpr19 Map3k3 Zzef1 Kcnc3 Pcgf3 Svil Ccp110 Trappc14 Sumo3 Pax6 Zfp414 Vps36 Cand1 Rplp2 Vdac3 Alg13 Rnft2 Diablo Gm13278 Wnt6
Utp23 Gm20441 Nop2 Supt20 Nt5dc3 Slc26a5 Hexb Mrpl20 Kifc1 Arglu1 Cstf1 Taf6 Mybl2 Tspyl1 Sec61b Nes Nutf2 Disc1 Podxl2 Gpx8 Kif22 Plpp2 Fndc3c1 Ganc Mrps10
Fam78a Atp5pb Prdm11 Laptm4a Ssr4 Ddx56 Zfp69 H2ac18 Mrgpre Iqub Trrap Ep300 Cyp4x1 Zfp212 Snapc2 Sod1 Rasal2 Haus1 Zfp513 Fbn2 Mitf Utp25 B4galt4 Ticam1 Ptrh1
Myadm Tshz2 Tasp1 Sema3g Morf4l2 Cuedc1 Ppp1r8 Setd5 Pigc Mcm3ap Alcam Tefm Ppef2 Mt1 Insm1 Pank1 Sec24d E2f3 Ikbke Dnhd1 Mtmr3 Mtx1 Lrrc46 Srd5a1 Zfp958
Kpna2 Cdon Ap2s1 Zfp235 Depdc7 2310057M21Rik Cirbp Slc35f3 Syap1 Slc11a2 Pik3ip1 Fgf1 Srp9 Smpd2 Slc16a3 Jade1 Spire2 Ostc Mpped1 Agrn Ext2 Eif2b1 Jmy Rnf217 Vwa5b1
Mybbp1a Plekhg2 Anapc15 Emc3 Bcl7b Rfk Smarcd3 Eci2 Nup210 Patz1 Gem Slc7a8 Zfp507 Lmna Tmem131 Glo1 Nomo1 Syt3 Psenen Nrde2 Diaph2 Adgrl1 Atp5mc1 Dcaf5 Inpp5e
Ubxn11 Eif4g2 Ccs Mmp9 Sat1 Lamtor1 Acot9 Myo6 Ncor2 Prss16 Katnbl1 Golm2 Ccdc43 St7 Mipol1 Tnp2 Add3 Elmod2 Aff1 Csde1 Nagk Rassf7 Atp6v0d1 Cpsf7 Srsf2
Nudt18 Usp35 Nr4a1 Pstk Snf8 Actn1 Atr Spns2 Celsr3 Scyl3 Stk16 Pdxk Coq4 Bad Srgap2 Cnot8 Tmem38a Calm1 Mybpc1 Prkaa1 Ppp4r3a Gramd2b Tnfrsf8 Zbtb17 Rasal3
Nipsnap3b Chfr Phlpp1 Cflar 4921513I03Rik Arhgdib Dmtf1 Camkk2 Psmc3 Znfx1 Tmem200a Larp1b Rab43 Jmjd7 Rap1b Pbx2 Ifngr1 Gm10762 Fancg Mef2d Card6 Gpr39 Adgrg1 Paqr8 Ampd2
Mlec Ccdc85b Zfp787 Zbtb39 Gng8 Dcc Map1lc3a Cep70 Zfp300 Cd55 Sv2a Srp68 Ubxn1 Magel2 Dnajc17 Prkci Map10 Cdc123 Cdkl3 Mtcl2 Qsox1 Ybx2 Tbc1d23 Ubash3b Kif2a
Prkn Heatr5a Kctd15 Ctdsp2 Tirap Duoxa1 Pbld2 Ube2h Tex9 Fbh1 Nbas Myl12b Pptc7 Tsnaxip1 Hint1 Ddx18 Tmem218 Fbxo11 H2ac4 Eif4enif1 Adam10 Mindy2 Fbxw11 Tubb2a Tenm2
Gstm7 Mrps27 Exd2 Sh3rf1 Nacad Ppp1r36dn Exosc8 Gpbp1l1 Pop4 Apold1 Actl6b Lmf2 Fimp1 Puf60 Hectd1 Nek8 Sema6a Scap Nfs1 Ndufb5 Satb2 Rars1 Acp6 Tst Rpl41
Dhx8 Utp20 Plod2 Ube3b Cacna1c Nln Ift172 Atg16l2 Tsc1 Lztr1 Ndufs5 Smarce1 Mrpl19 Tent5c Rrn3 Nipsnap2 Tmem161b Ndufs8 Chaf1b Naxe Cat Lrch4 Zfp706 Nrdc Dapp1
Jade3 Polr3a Mettl21a Eif2s3y Prkar1b Pou5f1 Dop1a Prdm4 Sub1 Tsr1 Rfc5 G3bp2 Ccdc9b Ddah2 Bik Pcmtd1 Nelfb Wfs1 Fmo4 Tubg2 Nptxr Aph1b Tcf3 Spsb3 Lag3
Chtf8 Tppp3 Bcl2l1 Krtcap3 Sec23a Pcna Mysm1 Mei4 Airim Fbln1 Prdx2 Zrsr2 Il1rl2 Pappa2 Samd1 Elf3 Rcan3 Stx4a Ldha Kxd1 Nvl Ccdc92 Mcee Pip5k1b Usp33
Tmem39a G3bp1 Pitx2 Ier5 Kcng1 Taf4 Ola1 Skic2 Ppp1r1b Calm3 Qrich1 Cux2 Matcap1 Lemd2 Acsf2 Skic3 Rfx8 Ikzf5 Med13l Rufy1 Casz1 Igf2bp3 Tmem68 Tjp1 Zfp866
Maf1 Rbm12 Rnf111 Ube2e3 Ap5s1 Iqgap2 Aig1 Mtmr14 Kdm3b Zdhhc21 Vdac1 Trp53inp2 Abitram Jrk Alkbh5 Mboat1 Dzip1l Snrnp35 Hdc Bloc1s6 Klhl23 Dusp14 Hps6 Usp27x Adam1b
Meltf Tef Tgm2 Ercc1 5530401A14Rik Brpf3 Inpp4a Fam13c Ung Tmem127 Kif3a Nup54 Uqcc3 Agbl5 Snip1 H3-3a Tti1 Pex11g Mterf4 Hibadh Churc1 Igbp1 Hspd1 Exoc3 Lrrc74b
Cep72 Mccc1 Nedd4 Jmjd6 Gm17402 Bcl10 Ldhb Rbbp6 Pld1 Cpsf6 Aire Lysmd1 Rhbdd2 Fam241b Stard13 Tbc1d22a Lpcat4 Sfmbt2 Kcnk5 Cdh24 Adra2b Fgfrl1 Slc35g2 Clip2 Gtf2a1
Zdhhc14 Taf4b Vstm5 Prkch Wtip Arhgef18 Parp6 Slc12a9 D5Ertd579e Rnf14 Zfp180 Tvp23b Sptan1 Zfp691 Nubp1 Arpc2 Xab2 Zbtb45 Cep104 Rpl13a Nus1 Tmub1 Prps1l3 Ghrh Fam20b
Gnl1 Them6 Cnpy4 Bmp2k Ywhaq Tomm5 Wdr4 Stc1 Fads6 Gm9903 Bex3 Il15ra Fam241a Paics Zmat5 Nup155 Mastl Gramd4 Nr1d2 1110004F10Rik Stx6 Ubl4a Galm Dis3l2 Sdhaf3
Cnnm1 Lrriq4 Utp11 Tcof1 Tppp B4galt7 Stx16 Spred3 Rmi2 Rfc1 Trib2 Tmem200b Mfap4 Hirip3 Greb1 Gm14137 Pam Zfp592 Unc45a Egf Gpsm1 Gpatch1 Rsu1 Ppa2 Tmem126a
Dennd3 Use1 Hacd1 Neurod6 Abhd17a Slmap Nkiras2 Hmga2 Adck5 Misp3 Cks1b Rsl1d1 Mical2 Hacd3 Kiaa1522 Nup153 Tspan14 Frg2f1 Dbil5 Zc3h8 Gps1 Arid3c Elp1 Mrpl15 Diras2
Tor1b Usp2 Zfp292 Dnajc16 Zfp280d Gbx1 Dusp7 Eapp Mtrf1l Tet3 Lrrc56 Itga2b Chd3 Zfp677 Gaa Dync1i1 U2af1 Setdb2 Btbd7 Lrfn3 Cryzl2 Anxa4 Apbb3 Slc5a6 Mdm4
Gm20422 Rnf169 Clcf1 Ankrd17 Zfp575 Plpp5 Adarb1 Zkscan17 Pkig Slc25a28 Zgrf1 Nherf2 Sft2d1 Rprd1b Drc10 Zfp326 Mettl23 Zc3hc1 Stub1 Foxo4 Disp1 Mat2b Spata32 Ptpn6 Sult5a1
Hspb9 Clps Syn2 Cetn4 Npas4 Trim37 Arpc5 Pogz Tyrobp Tcea2 Nectin3 1700064H15Rik Impa1 Mfsd12 Edf1 Gpkow Gpr62 Slc2a1 Rbm26 Caprin1 Surf2 Prkce Stard8 Usp38 Coq8b
Lipt1 Lmln Napg Pdgfc Smad6 Neil3 Bbof1 Wdr11 Kdelr1 Rab10 Hdgf Golga3 Pabir2 Gabarapl2 Tmem60 Cstf2 Tomm40 Rev1 Fus Tmbim6 Pacsin1 Rmdn3 Intu Foxj2 Atp13a1
Mlf2 Ift88 Nsdhl Pinx1 Atf1 P3h3 Gucy1a1 Llph Ccdc50 Sntb1 Stag1 Ttc32 Sntb2 Pusl1 Mib1 Rccd1 Ndufs2 Erbb3 Mib2 Rwdd1 Dnase2a Hoxd9 Nusap1 Sack1h Vti1a
Gm10719 Atp5mc3 Zdhhc17 Rnaseh1 Atxn1 Ak1 Rad1 Grk2 Cisd1 Rbmx Lyset Acly Med31 Rabep1 Zfp961 Tmcc1 Cuedc2 Cluh Naf1 Ass1 Thrb Apoh Gins3 Zfp111 Msmo1
Flot2 Myo10 Fto Erfe Fermt3 Psma3 Cdk13 Smad2 Ttc9b Dnaja1 Bri3bp Tmem9 Pkp4 Ttpa Cfl2 Cd160 Cfap221 Csgalnact2 Thumpd1 Dtd1 Kansl3 1700010I14Rik Slc6a7 Crispld2 Strip1
Nol3 Prima1 Cacna2d4 Celf3 Zfp512 Ttll11 Bysl Thsd1 Iqce Tsen2 Dbn1 Tut7 Zfp747l1 Gtf2h3 Sik2 Zbtb11 Grik3 Septin11 Vgll3 Haus4 Sparc Hbp1 Mien1 Mif Nae1
Eef1b2 Arhgap33 Fads1 Abhd17b Alg9 Mef2b Acot7 Pnck Kcna4 Snn Canx Tmem263 Eif4a1 Rps26 Selenom Dusp5 Tm7sf3 Arhgef1 Arhgap30 G2e3 Taok3 Sp4 Nras Camk2g AY074887
Tomm70a Ccdc88c Saxo2 Tnfrsf13b Ptprr Nav1 Baz2a Fam221b Stpg2 Gm20431 Herc6 Pik3c2b Gtf3c1 Gng10 Tmem260 Sema6d Aldh7a1 Bcorl1 Vps50 Ercc5 Gm12258 Eps15l1 Hnrnpul1 Fbxl2 Ddx3x
Pter Supt16 Trim7 Ash1l Ehbp1l1 Ccnt1 Usb1 Mcm8 Wdr36 Lgals1 Prpf3 Memo1 Gxylt1 Synj2 Tmem163 Gm28051 Lrrtm1 Tmem69 Kcnd1 Gramd1b Grb2 Uqcrh Msl1 Ocstamp Atp6v1a
Ppp2r2a Nudt9 Srrm2 Akap12 Csnk1a1 Amn1 Raly Actr5 Srfbp1 Lcmt2 Slc2a10 Tut4 Rabl2 Ift140 Gmeb2 3110070M22Rik Uck1 Hs6st1 Nkx2-1 Ccdc184 Pstpip2 Zfp282 Rnf139 Rpl36 Frg1
Cntfr Ptpn13 Kcnk3 Nfe2l3 Csnk1g3 Atg16l1 Sh3bp5l Camkmt Jpt2 Smu1 Notch1 Rpl39 Leng8 Thtpa Rab1b Amigo3 Fgd1 Uba1 St7l Rela Trib1 Mbd6 Fam171a2 Mideas Swt1
Ccdc25 Gm11168 Coasy Lhfpl1 Acbd6 Large2 Prex1 Fbf1 Gar1 Rab42 Cdc37l1 Zfp704 Ppp1r18 Shc4 Icmt Eef1akmt2 Lrrfip2 Ebf1 Osbpl3 Bbc3 Bcat2 Itgb1 Ech1 Nolc1 Fzd1
Nup35 Rasa3 Rab40c Mrpl38 U2surp Phf1 Eif4e2 Wtap Rab4a Myef2 Coil Rps29 Itpkc Rab22a Mfsd2a Rag1 Vta1 Zfp444 Tmigd3 Gpatch4 Pxk Sec61g Vps28 Smndc1 Calr
Rad50 Ccdc136 Raf1 Tmem38b Eif4e3 Rgs8 Tmem270 Clybl Rps6ka2 Plekho2 Mcm3 Galr3 Ate1 Cog2 Bcl2l11 Rpa1 Amotl2 Mknk2 Ing3 Unkl Dctd Bicd2 Elob Zfp346 Nanos1
Rbm4b Slc35c1 Fbxo43 Klhl11 Arhgef17 Micu1 Ptger4 Wnt7a Zfp692 Mocs3 Thumpd2 Ndrg4 Cacnb4 Poldip3 Arap2 Reln Gm28557 Ccdc6 BC049762 Arl4d Mmgt1 Lekr1 Dab2ip Epb41 Anp32e
Paf1 Pdcd5 Pde11a Gm9955 Perp Vkorc1 Iffo1 Zfp65 Mto1 Otud5 Tubb3 Sirpa Prr14 Cldn3 Slc6a8 Slc30a6 Bop1 Pi4ka Sqor Dnaaf3 Nudt4 Lrp2 Tuft1 Ttll9 Gla
Ift80 Slc13a4 Lemd1 Caln1 Reps1 Npm1 Rtn3 Rbmxl1 Acap3 Psmd12 Zswim8 Dnajc27 Zfp579 Mia2 Pfas Nudt19 Cutal Rpl18a Colq 4930523C07Rik Cyb561 Hrh3 Wdr46 Ubr5 Ran
Alad Lig4 Klf15 Akt1s1 Wdr41 Hspa12a Cct4 Ggnbp2 Atf4 Exosc5 4933407L21Rik Plec Rabggtb Kcnab1 Chd7 Fyb1 Trim47 Cyc1 Ipp Zfp438 Fchsd2 Map3k6 Ankrd1 Cadm4 Otx1
Mt3 Tpgs1 Letm2 Hnrnpk Adat1 Lypd1 Adgre5 Mfap1a Tgs1 Magi3 Nlgn1 Mpc1 Txndc17 Dact3 Il6 Trappc13 Prss57 Nr2f2 Rgs16 Lsm6 Gpr108 Zfp451 Elovl1 Rassf2 Tmem65
Gsn Rwdd2a Mamdc4 Ubl3 Zmat4 Gde1 Ncbp2as2 Mpp1 Alkbh3 Gmeb1 Cd320 Lrrc8a Micos13 Dag1 Eif3a Rem2 Slc17a5 Dctpp1 Plrg1 Zfp697 Armcx2 Fbxo3 Stmn2 Cela2a Kctd11
Pole4 Hs1bp3 Nr2c1 Plxnc1 Atosa Ppm1j Nsun2 Nrep Fance Trim59 Mest Sdhaf4 Trim2 L1cam Hoxb5 Fkbp1a Def6 Rora Them4 Lias Mboat2 Itsn1 Eefsec Ttll4 Nhsl1
Swsap1 Phip Htr1b Spata18 Il11ra1 Cep250 Hoxa1 B930094E09Rik Pts Inpp4b Ormdl2 Sass6 Trp53i11 Myl6b Kdm5d Psmb5 Igfbp6 Ilkap Otud4 Usp13 Itgal Tars3 Crcp Gpx7 Med27
Coa5 Ccl9 Pla2g6 Prr14l Tut1 Vamp8 C1galt1c1 Gpr6 Ubap2l R3hcc1l Smarcc2 Msn Fez2 Mgat5b Nhlrc3 BC034090 Klf8 Ncapg Prmt9 Tgif1 Pigp Tspyl4 Npc1 Lgals7 Arl2
Ube2i Mospd1 Dph5 Fhod3 Parp2 Abi2 Mtor Atp6v1d Usp34 Slc25a35 Zfyve9 Polr2b Armh1 Nrn1 Celf4 Adrm1 Hmgn1 Mfsd8 Ikzf4 Nedd4l Hat1 Pcgf6 Cfap210 Gclc Podxl
Zswim3 Gnb1 Emilin2 Septin1 Coxfa4l3 Hsd11b2 Ccne2 Prpf6 Faap20 Agtpbp1 Rsf1 Gm11733 Zfp24 Zbtb46 Plekhg4 Arf5 Usp22 Ankrd16 Ccdc9 Smg5 Pgm3 Impa2 Cebpb Pgs1 Crybg2
Psme1 Entr1 Pip5k1a Ptbp3 Lsm7 Tmem170b Mix23 Thra Ccnq Slc25a39 Kcna3 Lsm11 Serpine2 Rhob Brd10 Cndp2 Sec24c Dcp2 Dop1b Fyco1 Dlst Psmd11 Cep19 Slc60a2b Mknk1
Zfp90 Ifrd1 Khnyn Csf1 Kdelr2 Cep41 Sdccag8 Flii Nova2 Klf13 Cmip Dgkz Dcaf11 Patl1 Ppp2r5a Dxo Gm9837 Msl3l2 Pvalb Dnaaf4 Ppfia3 Slc25a4 Kctd3 Tubg1 Etv1
Nab2 Mbtps1 Ppid Gnpat Ptprz1 Atf6b Cdkn3 Chst3 Thyn1 Tbc1d14 Vwa5a Eml5 Cep131 Runx1t1 Blzf1 Dap3 Orc2 Rhobtb2 Endog Cfap52 Rragd Adam15 Lipg Maf Arfip2
Plekho1 Pafah1b1 Rap1gap Hp1bp3 Prdx5 Yif1a Ikbkg Gins1 Stambp Dicer1 Med13 Gdpd2 Map2k5 Zfp322a Aatf Pear1 Rab3d Rnf113a2 Mmel1 Plch1 Gas7 Med25 Zbtb37 Zmym5 Pla2g10
Mri1 Prn Ddx39b Hexa Arv1 Tbc1d16 Arl8b Lmnb1 Slc39a6 Snx2 Kars1 Jcad Cyp2u1 Zfp622 Tanc2 Erp44 Atp6v0d2 Slc35f1 Coq5 Bhlhe40 Dram2 Pip4k2a Ap3b2 Arhgap19 Trir
Map3k1 Zhx3 Fam216a Rtn4ip1 Dld Nubpl Prdx1 Coa4 Mcl1 Ergic3 Rin3 Hunk Rab11a Cryz Nek6 Nt5dc1 Fam53b Cul9 Wipf1 Gabrr2 Arfgap1 Cntnap2 Prdx3 Klf3 Mapk10
Cep290 Pgap1 Chst8 Osgin1 Mtif2 Gnb4 Ttc39b Cep68 Apcdd1 Smad3 Hfm1 Fut10 Atp1b2 Lrrc75a Carhsp1 Zfp28 Oxr1 Anln Zdhhc8 Dnajc7 Stag2 Shld2 Sla2 Traip Commd1b
Chmp3 Cep57 Sephs2 Sqle Mcoln3 Psd2 Tram2 Hcn3 Bora Chuk Gm28778 Mrm2 Arhgap39 Carm1 Rnpc3 Atpaf2 Epg5 Rab12 Khsrp Enah Kat2a Ngly1 Gtf2b N4bp2 Itih5
Vps29 Ccdc83 Vps33b Mphosph6 Usp19 Mims1 Mgrn1 Msi2 Adcy9 Mrpl42 Tsnax Rab23 Slc26a3 Eri2 Yod1 Abca17 Nptx1 Emsy Tmem165 Btrc Tbc1d22b Nkapd1 Pros1 Rpsa Lin52
Myo7a Rap1gap2 Spast Ak6 Drg2 Cers5 Tmem237 Cul1 Nisch Adgrv1 Rpl32 Cc2d1a Gpatch2l Chp1 Scamp5 Sh3bgrl Zmat3 Syt4 Lrif1 Bag4 Cdipt Tc2n Rbm45 Aifm3 Snap47
Fam20a Boc Cox16 Celf2 Tma7 Efcab11 Meis3 Rhoj Tarbp1 S100pbp St6galnac4 Fzd2 Abhd6 Amd1 Morc2a Timm21 Nup133 Sft2d2 Usf2 Irak1 Sgo2 Man2b1 Il3ra Myorg Pip4p2
Eif4g3 Gpr137c Dcp1a Gtf3c6 Timp1 Sos1 Cops6 Furin Ppp1r13l Mthfd1 Trpc4ap H2ac7 Actr2 Prkcsh Crb1 Epop Fbxl6 Abcc5 St3gal5 Sinhcaf Ccdc160 Ttl Cinp Galt Mast1
Aldoc Zfp316 Tmbim1 Prickle2 Cmklr1 Mvk Grtp1 Kdm2b Cds2 Pten Ticrr Pth1r Rem1 Dennd4c Srrm4 Ifngr2 Med7 Abr Atf2 Ang Grk3 Zcwpw1 Pigt Emg1 Lmo4
Slc7a6os Rufy2 Psma7 C2cd2l Ncoa2 Ubap2 Aspdh Ccdc82 Trpm7 Dnajc22 N4bp2l2 Tmem198 Fuca1 Bmi1 Tec Vps52 Dctn1 Hectd3 Pola2 Mcrip1 Osbp2 Nagpa Mlst8 Armcx3 Wdr70
Mef2c Vps9d1 Gsto1 Dmd Rps18 Cep63 Hcn2 Nme8 Jag1 Dph3 Bbs5 Zkscan3 Sh3pxd2b Flvcr1 Ints1 Setd6 Exoc3l4 Htr7 Dhrs11 Ifit2 Nsun6 Znrd2 Creld1 Rgs14 Arfgef1
Plekhm3 Serp2 Med14 Gm20517 Pum2 Dhrs13 Trappc2 Deaf1 L3mbtl3 Fastkd5 Zrsr2-ps1 Ppcs Mpst Prpf40a Mtnap1 Arpp19 Zc3h14 Plgrkt Lyrm4 Ppm1g Dazap2 Tagln2 Cenpu Ltbp4 Vapa
Impdh2 Prkar2b Atp5f1a Mcm7 Pou6f1 Ptpn23 Ywhae Ncoa4 Tnk2 Rilpl2 Zfp839 Srm Fbln2 Eogt Pigw Slc37a1 Noxo1 Zfas1 Pan2 Xxylt1 Pigl Adamtsl3 Knstrn Zfp638 Pim2
Mb Xkr7 Rhou Nectin1 Fut7 Tent4a Arnt Galnt7 Por Ppp2cb Galnt1 Clspn Casp2 Rc3h1 Birc3 Baiap2 Ccdc122 Syne2 Sh3bp1 Midn Ephb3 Srprb Ywhaz Aldh9a1 Txndc16
Fbxo4 Tmem208 Irx5 Paqr7 Smdt1 Chd9 Ccdc40 Fra10ac1 A330017A19Rik Ralgapa1 Cabp1 Pdcd10 Fam110a Mzt1 Smg9 Dido1 Methig1 Alyref2 Scgb1c1 Pus3 Tedc1 Fkbp7 Ppp2r3d Arsa Tifa
Ttll6 Matn2 Gypa Akap7 Il12a Adk Sbno2 Tmem64 Rest Heatr6 Mycbpap E2f5 Prag1 Lrrc59 Atxn7l1 Grk4 Ccdc167 Nfkbil1 Zxdc Xpc Pyurf Apoc1 Fscn1 Copg2 Rbpms2
Pdia4 Hdac5 E2f1 Lrrc40 Zcchc24 Phf12 Micall2 Fcf1 Hnrnpul2 Cfap119 Lgi1 En2 Nlgn2 Clcn6 Epb41l3 Frat2 Chchd7 Mns1 Snrpd1 Mrpl55 Kif16b Usp16 Lrrc4 Neurog1 Zbtb22
Cd3d Hip1r Ccdc38 Cyp20a1 Grcc10 Ccar1 Polr3b Mob1a Lrrc63 Arpc4 Zswim9 Inpp5k Brca2 Tepsin Asb6 Aldh1l2 Anapc15-ps Mrpl35 Supt3 Ism1 Mrm1 Nsl1 Hccs Hspa8 Mpz
Dyrk2 Btbd6 Plcg2 Aph1c Tent4b Hspb6 Egfr Tufm P2rx7 Gmfg Rint1 Col9a3 Ddx10 Hsph1 Zfp112 Extl3 Rcc2 Rab8b Vps13b Ripor1 Tmem121b Polr3e Stx5a Vash2 Limk2
Nuf2 Tubgcp5 Zfp708 Zyg11b Rhog Rpap1 Sart1 Csnk2a1 Tnpo2 Fbxl5 Psat1 Myo9a Mettl25b Eri3 Ppp4r3b Uqcrc1 Nupr1 Akr1a1 Ifitm10 Imp4 Inca1 Arhgef12 Scrn3 Mapk1ip1 Camk4
Gabrb3 Man1a Spata24 Ginm1 Fbxo41 Dpagt1 Slc38a10 Usp48 Dusp15 Igfbp5 Vcam1 Nrxn3 Arhgap11a Zmynd19 Atp5mg Paip2 Ark2n Rffl Helb Madd Cth Pmepa1 Ubl5 Retsat Nfx1
Psmc1 Adat3 Ccnd2 Adamts12 Yap1 Rbfox3 Sema4a Armc7 Ccdc159 Atp11a Gpr137 Kirrel1 Nme3 Setd2 Cdan1 Acsl4 Eya3 Kctd1 Znrf3 Ano5 Cars2 Crat Mapk11 Nrip1 Iqcc
Slc35a1 Emc7 Cyb5d2 Cnih3 Mtg1 Pea15a Tas1r1 Top2b Fkbp2 Bag5 Gemin4 Tasor2 Tprg1l Rgp1 Rps10 Rnpepl1 Txnl4b Tmem94 Pkn2 Itga6 Mturn Mthfsd Gm10300 Dynll2 Ext1
Usp5 Hs3st1 Wnt5b Kmt2b Egr1 Actr10 Igsf9b Tcf19 Ndufv3 Zfp800 Pdzd7 Ino80 Ankef1 Sel1l Myl10 Nkiras1 Tex264 Xrcc4 Dse Pofut2 Tmem135 Prrg2 Mapk1ip1l Auts2 Lyrm7
Echdc3 Zfp473 Tmem14a Znhit2 Pals1 Blcap Bnip2 Snx10 Ydjc Rpl7a Fbxo47 Senp1 Utp3 Rif1 Fh1 Emp1 Ino80c Zc3h7a Tmem120b B430305J03Rik Tbc1d4 Wdr54 Ubqln2 Ggact Pnma1
Fabp3 Cabin1 1810062G17Rik Mab21l2 Bend3 Msx1 Ncam1 Cenpo Clic5 Rgs5 Slitrk3 Tiparp Coro2b Rai1 Tacc3 Fbxl15 Il2rg Ptpro Plekha7 Fbxo44 Gorab Apex1 Gpatch8 Abcb8 E2f4
Apba2 Ift27 Sys1 Spata2 Mbnl1 Rapsn Nup37 Tle5 Akirin1 Snrpb2 Suz12 Atpsckmt Them5 Mgp Pwwp3b Dhx34 Sfr1 Chrna9 Ca13 Abcb6 Gtf2h5 Nipsnap3a Rnf181 Brd2 Poc5
Dtx2 H2ac21 Zfand3 Dusp1 Ddr2 Gm7276 Gad1 Mob4 Sox5 Zhx1 Ift22 Wdr17 Naglu Ptrhd1 Lemd3 Col5a3 Prc1 Trak1 Mmaa Mamstr Gm6658 Eno2 Dync1li1 Slc25a1 Idh3g
Tspyl2 Tom1l1 Spc24 Pglyrp2 Epdr1 Cdc34 Stk10 Drp2 Rab36 Gimap8 Blvrb Cry1 Pfn4 Iah1 Carns1 Oasl1 Gtf3c2 Smarcd1 Dnajb4 Peak1 Myl9 Tcta Anapc13 Tusc3 Msh6
Marchf6 Adgra1 Clcn5 Phf8 Cnot2 Luc7l Rxfp1 Otop2 Snx15 Hinfp Ddx59 Brdt Ak3 Gcc1 Prkrip1 Tsc22d2 Rsph9 Wrap53 Tmem41a Retreg1 Vamp4 Rpl22 Fhdc1 Rab4b Sim1
Rragb Tedc2 Dmac1 Hyls1 Pcdhga4 Itm2c Prdx6 Tax1bp3 Scaf11 Atp5po Aak1 Gpr162 Ckap5 Rrp7a Pgm2l1 Vcf1 Sesn1 Pitpnm2 Abcf2 Onecut3 Nkrf Surf6 Ropn1l Lman1 Kctd12
B4gat1 Rab11fip1 Gne Golga1 Tob1 Nav2 Scaf1 Gtf3c3 Mrpl30 Spring1 Rhoh Bloc1s5 Mmachc Det1 Rpl6 Sidt2 St8sia2 Ccin Atg4a Dohh Urgcp Kcnn2 Gid4 Lig1 Arih2
Mtx3 Exoc6 Fbxo48 Nuak2 Rftn2 Atp5mk Sel1l3 Cpz Jazf1 Aurkaip1 Gria1 Hhatl Cdc20 Rassf5 Kdm1b Atn1 Srcin1 Tbc1d19 Vsir Kcnu1 Sgsm2 Acbd5 Zbtb2 Tpt1 Crybb1
Dennd6b Acacb Mgarp Mrpl33 Rcn2 Maff Mzt2 Phospho1 Mob2 Pip4k2b Zfp521 Armc6 Lgals12 Lrp10 Lgr4 Mymk A130057D12Rik Tpp1 Pik3r1 Tfeb Atp6v0e2 Gbe1 Snx8 Smarcal1 Lcp2
Rnf43 Cltc Jakmip1 Cckar Atl2 Tsc22d4 Ccdc77 Sertad2 Skap1 Lig3 Fry Wdr12 Lztfl1 Klrg2 Madcam1 Cdkn2a Pomk Tmem42 Alox5ap Itsn2 1700001O22Rik Mov10 Pigz Cop1 Asphd2
Zfp825 Mkln1 Lrig1 Zfp821 Rps3a1 Ubac2 Mtmr4 Cimip4 Ank2 Pik3c2a Sin3b Hnrnpdl Zfp532 Slc39a4 Cdc42se1 Irf8 Rbfox2 Lpin3 Zfp426 Cybc1 Cbll1 Eef1akmt1 Mtmr9 Ptma Lap3
Pik3cb Usp54 Sfxn5 Foxo6 Maml3 Mrps2 Mpv17l Fgl2 Zfr Nol4l Arih1 Hax1 Ehd3 Lmf1 Cplane2 Fbxl18 Nup50 Lypla2 Faf2 Tigd5 Slc9a7 Creb3 Evi2a Fbxo42 C1qtnf12
Lats1 Ppp2r2b Acot8 Atp5f1c Wiz Inhbb Ptgs2 Micall1 Pdlim4 Fundc1 Ssr3 Tfg Tox4 Acaa2 Mapkapk5 Rere Hsd17b11 Trappc3 Pias1 Rrm1 Pex13 Rnf227 Inhca Wbp1 Gse1
Btf3 Pex3 Cep170 Bud31 Map1b Ndufb11 Gnl3 Ccdc88b Rpl37 Mmp11 Cfl1 Trappc1 Flnc Gale Rabgef1 Slc37a4 Nfkbid Nudt14 Hectd4 H1f0 Efna3 Eea1 Tmem101 Ier3ip1 Rnf144a
Ncdn Iba57 Serf2 Fbxw5 Rasl2-9 Atf6 Ccr10 Rnf19a Orai1 Ppm1a Thada Scube3 Rasa2 Hdhd2 Thoc3 Gm3086 Gabpa Il4i1 Macroh2a1 Neurl1b Aktip Mageb3 Cpsf3 Tespa1 Plod1
Kcnip3 Trim65 Ntpcr Glmn Tfdp1 4933424G06Rik Kcnab3 Fitm2 Slc5a9 Klhl17 Sestd1 Cpt1c Rab11fip2 Usp36 Palmd Naa12 Tns1 Ankrd27 Fam228b Tmt1a2 Epb41l1 Ano8 Mrpl50 Thap2 Tsc22d1
Sfxn4 Mrc2 Borcs6 Wdr45b Ticam2 Cptp Xrn2 As3mt Esyt1 Txnip Wdr91 Naa20 Adi1 Cdpf1 Arel1 Setbp1 Tnpo1 Hsp90b1 Slc35f4 Tmem219 Plppr1 Ints10 Ppig Sec16a Fam131a
Tars1 Arhgap35 Manba Rpl29 Tp63 Degs1 4930583I09Rik Pex10 Zdhhc18 Pdk1 Gprc5a Gm5447 Cox18 Mpp3 Atp6v0a1 Rnf150 Fbxo21 Dnajc12 Cpsf4 Dip2a Kdm4c Glipr2 Bahcc1 Arid4a Smim7
Brpf1 Gm20696 Ifi35 Ikzf2 Mrps23 Cbr1 Bace1 Clip1 Zfp974 Creb3l3 Tmem175 Skap2 Ppan Tex10 Gin1 Fabp5 Cntrob Ccdc181 Irx3 Hddc2 Isg20l2 Alg10 Nsmce3 Helq Idh1
Col27a1 Ttk Ogt Hes6 Msh5 Phf13 Clns1a Lamc1 Zkscan8 Jak3 Mcts1 Nfe2l1 Mettl3 Rgl1 Errfi1 Trio Ttyh2 Ncf2 Cxcr4 Ergic1 Tbrg4 Ube2c Guf1 Slco1a5 Hsf2
Hmcn1 Ptpn22 Atp6v0c Ptpn3 Pdcl3 Zdhhc15 Zfp568 Ubxn4 Brca1 Zfp354c Cimip5 Myc Ccdc102a Tomm7 Sike1 Spata6 Oxct1 C2cd2 Atp5if1 Cisd2 Fat1 Elavl2 Atp5mj Rbm17 Hemgn
Ccdc33 Ddx47 Gatm Dmwd Clu Cdv3 Fam13a Catsper2 Ccdc57 Foxp2 Emc10 Catsperd Soat2 Axdnd1 Tmc4 Nup107 Ermp1 Ruvbl2 Tmem123 Snx3 Arrdc3 Atp7a Cip2a Arhgef6 Dnttip2
Abcd2 Fam171b Cpeb1 Igsf3 Dach2 Rps27l Atp6v0b Ccdc174 Pdik1l Pabir1 Tmx4 Usp39 Nrxn2 Usp45 Vps37a Prrx1 Fbxw7 Eva1a Man1c1 Rnf216 Kiz Eif2s1 Src Dpysl5 Ccne1
Zfp526 Gemin6 S1pr2 Tchp Rundc3a Ubr3 Kcnip2 Spag5 Ufl1 Jade2 Dhps Tunar Ugcg Pdcd6 Mpp7 Mcrs1 Efcab9 Ing5 Ankrd12 Fam227a Themis3 Arhgef39 Gfod1 Hspa2 Inpp5d
Gls2 Chd1 Ivd Grsf1 Klhl36 Cnnm2 Rhobtb3 Ubap1 Aen Lhx6 Pls1 Mapre2 Grhpr Septin7 Zc3hav1 Vstm2l Gfra4 Atg4c Fam222a Hyal2 Dst Kin Odad3 Nrp1 Srpra
Pbxip1 Gnb2 Numb Baz2b Skida1 Tyro3 Riok2 P2rx3 Fem1c Arfip1 Nr3c2 Saxo6 Arhgef7 Mpv17l2 Stard9 Nphp1 Esrp2 Cdc25a Meis2 Snrk Nol6 Mycbp2 Appl2 Taf12 Flrt2
Prpf31 Gatd1 Trip11 Rras2 Mrpl45 Kansl2 Snapc1 Garre1 2310009B15Rik Hnrnpll Ccng2 Rad23a Armc1 Lsm5 Spag4 Mecr Gtpbp2 Tlcd5 Gm11175 Map2k1 Eme2 Ahctf1 Odad4 Opa3 Slc52a2
Thumpd3 Dusp6 Ndufb6 Sac3d1 Vav1 Med20 Gm26920 Zmynd10 Unc119 Gnal Fam3a Cnih4 Hmg20b Cpped1 Smim19 Gpr63 Cd3e Dcph1 Tmod3 Ewsr1 Wars1 Slc25a44 Cd151 Tm2d2 Pds5a
Stil Fam219b Wee1 Ctr9 Gdf15 Crmp1 Ripk2 Cisd3 Tns2 Slc4a8 Lamb3 Gm42957 Zfp397 Cnot11 Slc9a8 Mrpl41 Taf1b Cdc42ep2 Fastkd2 Ttc1 Gm42878 Kat6b Cdc42ep3 Ccndbp1 Fzd5
Msto1 Cdkn1a Pde2a Rab21 Camk1d Pde12 Klhl2 Clptm1l Gpatch3 Dap Naprt Oxsm Hebp1 Glrx3 Fam149b Barhl1 Ahsa1 Dhx16 Capns1 Adamtsl5 Ppp1r35 Ccdc93 Smchd1 Slc47a1 Cfap100
Cad Kif9 Smad5 Zfp41 Ubxn8 Fryl Dnajb1 Col5a1 Ddx27 Eml2 Atg10 Csnk1g1 Herpud2 Rtn4 Akap1 Plaa Sarnp Ambra1 Zfp324 Egflam Spint1 Ap1b1 H2bc27 Dlg3 Kitl
Mapda Yars1 Smg8 Zc3h15 Mcc Necab2 Cfap54 Mif4gd Fn1 Ahi1 Herc3 Sh2d3c Hspa5 Map9 Mlf1 Txlng Zfp707 Mfsd11 Flad1 Ywhag Fgf9 Ppm1d Purb Hap1 Pex16
Amacr Slc20a1 Acvr1b Ccdc116 Pou2af1 Rin1 Slc2a6 Zdhhc6 Cast Gtpbp6 Nt5c Bbs12 Daxx Tm2d1 Sez6l2 Eef1g Pcsk5 Mrps24 Inf2 Pcnt Top3a Mrps34 Uqcc4 Kpna1 Stx1a
Bnip3 Sppl2b Layn Pitx3 Hbq1b Pias2 Slc25a5 Add1 Aftph Mtcp1 Bloc1s4 Samtor Gle1 Mtap Tapt1 Ttc38 Hdhd3 Garin1b Nf1 Mxi1 Pskh1 Pkm Tpcn2 Plekhb1 Sdf2l1
Myo18a Dennd5a Dcun1d4 Zfp703 Prpf4b Mrpl17 Kcnab2 Casp3 Klhl32 Trit1 Gria3 Uba6 Ctf1 Zfp280b Sorl1 Sptssa Tom1l2 Ptk2b Aldh3b2 Rpap3 Efhd2 Afg1l Pde4dip Cbfa2t2 Arhgap29
Dnajc11 Nxt1 B3gnt9 Nfix 9530068E07Rik Sspn Arhgap18 Wdpcp Cdk16 Ppp1r12c Prokr1 Rnd2 Akap6 Nfkb2 Mettl14 Casd1 Agk St3gal2 Papln Atp2c1 Arhgef19 Usp40 Stambpl1 Kif3b Hoxa11
Mrps25 Clip3 Fam168a Elmo1 Mid1ip1 Ranbp3 Usp31 Atl3 Pim3 Hspa13 Efna1 Cmpk1 Trappc10 Tor1aip1 Ncf1 Abt1 Masp1 Nudt17 Zswim1 Tesk2 B9d1 Cald1 Vps37c Emp2 Dynlrb1
Spart Sec61a1 Hspa4 Lmnb2 Xrn1 Slc25a17 Ptov1 Vax2 Mapre1 Sptssb Snd1 Eml4 Ndufb7 Snx9 Gorasp1 LTO1 Galk2 Galnt14 Rasgrf1 Nbea Emc1 Il1rap Ttll13 Rbsn Timm17a
Dyrk3 Bzw2 Mgat5 Tyms Asic1 Txndc12 4930558K02Rik Mepce Gtf2a1l Foxf2 Cd1d1 Polm Erlec1 Ypel3 Rims2 Znhit1 Rps6ka1 Rbm5 Phlda1 Galnt10 Srebf1 Mrtfb Nipa2 Rps14 D430041D05Rik
Nphp3 Ddx51 Rnf152 Dennd11 Rarg Ndufs7 Itm2a Phc2 Washc5 Ppp1ca Ccdc126 Sh3bgrl3 Papolg Dnajb11 Rpp25l Cdc25b Hdac11 Hgh1 Cgref1 Letm1 Phf7 Fbrsl1 Skil Senp2 Rbm11
Pdgfrb Rpusd2 Rxra Isca1 Lrrc20 Nme2 Ganab Irgm1 Ppp1r12b Nup43 Dsn1 Plpp3 Zfp518a Aamp Nckap1 Dynlt1 Kif18a Mrpl23 Shisa5 Ppp1r9a Ei24 Esf1 Itgav Rab18 Btg1
Zdhhc3 Chaf1a Pcx Pdcd2 Myo5b Gm17606 Lrch1 Csrp2 Acy1 Pprc1 Mlycd Lgalsl Itpa Adamtsl1 Me1 Casp8ap2 Trp53inp1 Gpm6b Slc19a2 Rapgef1 Ppp1cb Scaf8 Tspyl3 Wac Rsrc2
H2ac20 Phf20 Fam193a Ak4 Eid2b Zfp280c Slx4 Pabpc4 Dpp4 Mospd3 Plaat3 Egln2 Il23a Colgalt2 Zfp318 Zfp420 Hgs Fndc11 Rgs2 Whamm Limd2 Tnfrsf19 Nradd Plcxd1 Stc2
Ndufaf1 Bcas2 Cul3 Tzmp1 Nup58 Vps53 Cdk17 Foxn3 Cenpn Tial1 Gask1a Adamts2 Htr3a Ankmy2 Ocel1 Rps27 Scrt2 Ppp2ca Rpl7 Gpr107 Krt80 Slc25a42 Pde8a Cog1 Ccnl2
Tspear Micu3 Aldh16a1 Rai2 Timm17b Insr Hadha Arl5b Ankrd24 Mnmip1 Ube2z Ndufb9 Fbxo46 Uba2 Psmb7 Kbtbd3 D8Ertd738e Ddx19a Fbxo33 Ankhd1 Mrm3 Psme3ip1 Hnf4a Mrpl14 Snrpc
Ptpn18 Golga5 Sgpl1 Slc38a1 Kidins220 Rab27a H2ab3 Slc8b1 Camk2a Drc3 Rap1a Sf3b5 Id1 Usf3 Aldoa Dkc1 Ppil3 Diaph1 Dusp3 Atg13 Ttyh3 Sstr5 Amot Snrnp48 Ttc23
Cib1 Med22 C1ql4 Lbr Rap2c Glra1 Gnaz Trps1 Prpf40b Rab39a Zfand5 Magt1 Bclaf1 Hmbs Tox Csnk2a2 Jmjd1c Itgb7 Kcna2 Plin4 Mief1 Noc3l Cops7a Lcmt1 Psmf1
Tpd52l2 Csgalnact1 Pdss2 Hyi Nrros Itga5 Coq2 Padi4 Ninl Ddrgk1 Tbr1 Nipal3 Mgat2 Daam1 Plxnd1 Trim3 Rsad2 Myh3 Mbnl2 Phgdh Mfsd1 Asic2 Ppp1r13b Gigyf2 Fbxo10
Cd276 Leprotl1 Cnbp Dapk3 Herc2 Plppr3 Kntc1 Hoxd12 Adam17 Zfp712 Llgl2 Acat1 Btbd1 Suv39h2 Haghl Zfp788 Rmnd5b Xpot Dcaf12 Ryr3 Rbm15b Bag1 Zfp36l1 Acat2 Ddit4
Vkorc1l1 Ranbp2 Dck Zbtb4 Ric8a Cdk15 Gm10644 Rhbdd3 Brd1 Pla2g12a Serinc3 Fam120c Atad1 Npm3 Frmd8 Plxna1 Gm20503 Fbxo16 Med18 Ift54 Map4k5 Plxna4 Ddost Psmg2 Hopx
Coa8 Tex14 Cenph Rapgef2 Cask Man2b2 AI987944 Rad23b Zfp516 Pde7b Mybpc2 Fgr Ptk2 Sra1 Tgif2 Scd1 Ehhadh Snx13 Maskbp3 Arid1a Itpripl2 Mrto4 Eprs1 Dynlt5 Rrp15
Slc35d3 Lamtor5 Mark2 Slc11a1 Nrxn1 Rnmt Srp72 Sh2d5 Atrn Zfp217 Slc7a11 Hlcs Hoxa10 Spint2 Efcab7 Gm37988 Serpinh1 Lamc2 Mllt11 Ccl27a Ptch2 Gm43552 Myo5a Cldnd1 Asap1
Hsd11b1 E130114P18Rik Hpcal1 Pla2g15 Sumo1 Rsbn1l Acsf3 Rims1 Abraxas1 Styxl1 Fos Cant1 Sat2 Tuba4a Nsrp1 Spock2 Rnf123 Ppp1r3e Lingo1 Sugp2 Mier3 Sptlc2 Supt5 Vamp2 Scrib
Mrpl58 Kbtbd2 Cdca2 Cdc50a St3gal3 Sdhd Pdxp Gja1 Gcc2 Gm10190 Adipor2 Stard3 Fetub Uqcr10 Rpp38 Crip2 Bap1 Sox14 Lamp1 Il12rb2 Pak4 Bcar1 Mob3c Ccdc78 Vnn1
Sdc1 Bub1b Pdzrn3 Pafah1b2 Mrpl22 Nmbr Dnpep Mrps12 Chpf2 Fam13b Trim46 Pcdh1 Polr1g Polr1h Rhobtb1 Tgoln1 Tbpl1 Oxnad1 Bacc1 Ttc8 Gcsh Kctd9 Fkbpl Susd3 Sacm1l
Zfp277 Engase Dusp22 Pin1 Ube4a Gata3 Ino80b Smg6 Arl8a Snapc4 Rnaseh2b Nme5 Cmtm5 Arl16 Cyhr1 Tpm4 Adam19 Eps8 Tmem185a Asb15 Nr6a1 Eef1akmt3 Cfap53 Wdr33 Alms1
Shmt1 Zgpat Cebpa Trub1 Matr3 Gm10840 Aasdh Zfp7 Lrrc27 Chmp6 Kndc1 Myo1c Mettl22 Tle4 Zfp608 C1qtnf6 Cd8a Wscd2 Apool Cenpl Irs2 Nkd2 Smim5 Rcan2 Umad1
